Organism: Mus musculus
Source: miEAA, KEGG mature

microRNAs (307):
mmu-miR-465c-5p, mmu-miR-717, mmu-miR-148a-3p, mmu-miR-30e-5p, mmu-miR-329-3p, mmu-miR-302a-3p, mmu-miR-669a-3-3p, mmu-miR-3475-3p, mmu-miR-466k, mmu-miR-5627-5p, mmu-miR-1971, mmu-miR-1981-5p, mmu-miR-669h-3p, mmu-miR-34b-5p, mmu-miR-466o-3p, mmu-miR-3062-5p, mmu-miR-132-3p, mmu-miR-3089-5p, mmu-miR-5127, mmu-miR-185-5p, mmu-miR-342-5p, mmu-miR-1251-5p, mmu-miR-223-3p, mmu-miR-677-5p, mmu-miR-3109-3p,
mmu-miR-743a-3p, mmu-miR-706, mmu-miR-24-3p, mmu-miR-669j, mmu-miR-31-5p, mmu-miR-669i, mmu-miR-292a-5p, mmu-miR-129-5p, mmu-miR-5046, mmu-miR-5100, mmu-miR-344d-3p, mmu-miR-326-3p, mmu-miR-466j, mmu-miR-873a-5p, mmu-miR-33-5p, mmu-miR-1a-3p, mmu-miR-188-3p, mmu-miR-151-5p, mmu-miR-669b-5p, mmu-miR-1264-3p, mmu-miR-155-5p, mmu-miR-345-3p, mmu-miR-3057-3p, mmu-miR-125b-5p, mmu-miR-204-5p,
mmu-miR-92a-3p, mmu-miR-1946a, mmu-miR-92a-2-5p, mmu-miR-297b-5p, mmu-miR-871-5p, mmu-miR-377-3p, mmu-miR-362-3p, mmu-miR-669m-5p, mmu-miR-129-2-3p, mmu-miR-338-5p, mmu-miR-190a-5p, mmu-miR-3097-5p, mmu-miR-497a-5p, mmu-miR-877-5p, mmu-miR-342-3p, mmu-miR-466i-3p, mmu-miR-448-3p, mmu-miR-466q, mmu-miR-370-3p, mmu-miR-1896, mmu-miR-98-5p, mmu-miR-466m-3p, mmu-miR-3076-5p, mmu-miR-511-3p, mmu-miR-1197-3p,
mmu-miR-5101, mmu-miR-1195, mmu-miR-3097-3p, mmu-miR-3110-5p, mmu-miR-19a-3p, mmu-miR-331-5p, mmu-miR-1898, mmu-miR-297b-3p, mmu-miR-3087-3p, mmu-miR-466l-5p, mmu-miR-302d-3p, mmu-miR-146a-3p, mmu-miR-26a-5p, mmu-miR-669f-3p, mmu-miR-503-5p, mmu-miR-330-5p, mmu-miR-3112-5p, mmu-miR-187-3p, mmu-miR-136-5p, mmu-miR-539-3p, mmu-miR-375-3p, mmu-miR-1199-5p, mmu-miR-297a-5p, mmu-miR-1839-5p, mmu-miR-495-3p,
mmu-miR-3095-5p, mmu-miR-1955-3p, mmu-miR-344e-3p, mmu-miR-295-3p, mmu-miR-106b-5p, mmu-miR-590-3p, mmu-miR-320-3p, mmu-miR-3473c, mmu-miR-298-5p, mmu-miR-489-3p, mmu-miR-181a-5p, mmu-miR-3106-5p, mmu-miR-7017-5p, mmu-miR-205-5p, mmu-miR-5133, mmu-miR-199a-3p, mmu-miR-196b-5p, mmu-miR-214-3p, mmu-miR-3572-3p, mmu-miR-3082-5p, mmu-miR-3086-3p, mmu-miR-138-5p, mmu-miR-378a-3p, mmu-miR-466p-5p, mmu-miR-449a-5p,
mmu-miR-29a-3p, mmu-miR-30b-5p, mmu-miR-201-5p, mmu-miR-741-3p, mmu-miR-1198-5p, mmu-miR-142a-3p, mmu-miR-1249-3p, mmu-miR-434-3p, mmu-miR-3090-3p, mmu-miR-3077-3p, mmu-miR-451a, mmu-miR-324-3p, mmu-miR-465b-5p, mmu-miR-3098-3p, mmu-miR-5114, mmu-miR-713, mmu-miR-297c-5p, mmu-miR-219a-5p, mmu-miR-367-3p, mmu-miR-141-3p, mmu-miR-291a-3p, mmu-miR-291b-3p, mmu-miR-362-5p, mmu-miR-466f, mmu-miR-1192,
mmu-miR-410-3p, mmu-miR-466e-3p, mmu-miR-20b-5p, mmu-miR-129-1-3p, mmu-miR-302b-3p, mmu-let-7e-5p, mmu-miR-669c-3p, mmu-miR-1187, mmu-miR-1936, mmu-miR-152-3p, mmu-miR-3470a, mmu-miR-290a-5p, mmu-miR-20a-5p, mmu-miR-674-5p, mmu-miR-294-3p, mmu-miR-23a-5p, mmu-miR-140-5p, mmu-miR-210-3p, mmu-miR-137-3p, mmu-miR-27a-3p, mmu-miR-546, mmu-miR-146a-5p, mmu-miR-466d-5p, mmu-miR-150-5p, mmu-miR-208a-5p,
mmu-miR-365-3p, mmu-miR-1904, mmu-miR-125a-5p, mmu-miR-1941-5p, mmu-miR-126a-5p, mmu-miR-144-3p, mmu-miR-200c-3p, mmu-miR-669o-3p, mmu-miR-126a-3p, mmu-miR-16-5p, mmu-miR-216a-5p, mmu-miR-669m-3p, mmu-miR-878-5p, mmu-miR-125a-3p, mmu-miR-509-5p, mmu-miR-384-5p, mmu-miR-425-5p, mmu-miR-697, mmu-miR-1b-5p, mmu-miR-1194, mmu-miR-3471, mmu-miR-182-5p, mmu-miR-29c-3p, mmu-miR-5110, mmu-miR-1224-5p,
mmu-miR-882, mmu-miR-376b-3p, mmu-miR-30a-5p, mmu-miR-19b-3p, mmu-miR-103-3p, mmu-miR-30c-5p, mmu-miR-466c-3p, mmu-miR-21a-5p, mmu-miR-3068-5p, mmu-miR-34a-5p, mmu-miR-29b-1-5p, mmu-miR-466p-3p, mmu-miR-467f, mmu-miR-709, mmu-miR-216b-5p, mmu-miR-3473d, mmu-miR-466e-5p, mmu-miR-17-5p, mmu-miR-466n-5p, mmu-miR-363-5p, mmu-miR-217-5p, mmu-miR-133a-3p, mmu-miR-7a-5p, mmu-miR-203-3p, mmu-miR-212-3p,
mmu-miR-339-5p, mmu-miR-465a-5p, mmu-miR-544-5p, mmu-miR-143-3p, mmu-miR-122-5p, mmu-miR-301b-3p, mmu-miR-30d-5p, mmu-miR-429-3p, mmu-miR-106a-5p, mmu-miR-466n-3p, mmu-miR-3105-3p, mmu-miR-93-5p, mmu-miR-3074-2-3p, mmu-miR-351-5p, mmu-miR-3085-3p, mmu-miR-381-3p, mmu-miR-466d-3p, mmu-miR-7b-5p, mmu-miR-669k-3p, mmu-miR-3067-5p, mmu-miR-758-3p, mmu-miR-450b-5p, mmu-miR-433-3p, mmu-miR-23b-3p, mmu-miR-511-5p,
mmu-miR-200b-3p, mmu-miR-466i-5p, mmu-miR-668-3p, mmu-miR-181b-5p, mmu-miR-466a-5p, mmu-miR-3968, mmu-miR-1946b, mmu-miR-344-3p, mmu-miR-33-3p, mmu-miR-759, mmu-miR-466a-3p, mmu-miR-804, mmu-miR-3473a, mmu-miR-27b-3p, mmu-miR-466m-5p, mmu-miR-3064-5p, mmu-miR-101a-3p, mmu-miR-344f-3p, mmu-let-7b-5p, mmu-miR-466h-5p, mmu-miR-15a-5p, mmu-miR-466f-5p, mmu-miR-10a-5p, mmu-miR-29b-3p, mmu-miR-145a-5p,
mmu-let-7i-5p, mmu-miR-9-5p, mmu-miR-195a-5p, mmu-miR-148b-3p, mmu-miR-124-3p, mmu-miR-340-5p, mmu-miR-196a-5p, mmu-miR-410-5p, mmu-miR-10b-5p, mmu-miR-669a-3p, mmu-miR-5119, mmu-miR-149-5p, mmu-miR-467a-5p, mmu-miR-142a-5p, mmu-miR-541-5p, mmu-miR-296-3p, mmu-miR-466b-3p, mmu-miR-5125, mmu-miR-467g, mmu-miR-743b-3p, mmu-miR-466g, mmu-miR-22-3p, mmu-miR-146b-5p, mmu-miR-3065-5p, mmu-miR-1306-5p,
mmu-miR-466l-3p, mmu-miR-499-5p, mmu-miR-582-5p, mmu-miR-466f-3p, mmu-miR-876-3p, mmu-miR-23a-3p, mmu-miR-105

microRNA set: Lipid and atherosclerosis
